# Congenital alopecia totalis

Organism: Homo sapiens
Source: Human Phenotype Ontology gene annotations

Loss of all scalp hair with congenital onset.

Genes with this phenotype in their diseases (3):
- DSP (desmoplakin): Lethal acantholytic erosive disorder (ORPHA:158687, frequent)
- FOXN1 (forkhead box N1): T-B+NK+ severe combined immunodeficiency due to FOXN1 deficiency (ORPHA:169095, very frequent)
- JUP (junction plakoglobin): Lethal acantholytic erosive disorder (ORPHA:158687, frequent)

Identifier: HP:0005597
Parent terms: is a Alopecia totalis
